Kinase: LYN (LYN proto-oncogene, Src family tyrosine kinase)
Species: Homo sapiens
Database: KEA3, PhosphoNetworks.rawKSI library
Content: substrates found on protein microarrays (PhosphoNetworks)

Substrates (19):
CSRP3, EXOSC7, EZH1, HLCS, HNRNPK, HOXC12, HSD17B10, HSPA2, MRPL18, MTA1, MYRF, NDUFB4, NEUROD1, NFATC4, PKM, TBC1D10B, TOX, YWHAZ, ZNF773
